Organism: Rattus norvegicus
Source: miEAA, GO Annotations indirect mature

microRNAs (5):
- rno-let-7d-5p
- rno-miR-1-3p
- rno-miR-15b-5p
- rno-miR-16-5p
- rno-miR-34a-5p

microRNA set: positive regulation of neuron maturation (GO:0014042)
